Gene set: RNA degradation
Species: Caenorhabditis elegans
Database: WormEnrichr library KEGG 2019
Set type: genes taking part in a curated pathway

Genes (49):
ccf-1, ccr-4, cgh-1, crn-3, crn-5, dcap-1, dcap-2, dcs-1, dis-3, enol-1, exos-1, exos-2, exos-3, exos-4.1, exos-4.2, exos-7, exos-9, F29A7.6, fog-3, gld-4, gut-2, hsp-6, hsp-60, let-711, lsm-1,
lsm-3, lsm-4, lsm-5, lsm-6, lsm-7, lsm-8, mtr-4, ntl-2.1, ntl-3, ntl-4, ntl-9, pab-1, pab-2, panl-2, panl-3, parn-1, patr-1, pfk-1.1, pfk-1.2, pnpt-1, skih-2, xrn-1, xrn-2, Y51H7C.7
